Organism: Mus musculus
Source: miEAA, miRTarBase mature

microRNAs (2):
- mmu-miR-34b-5p
- mmu-miR-9-5p

microRNA set: Cbln4
